DUX4 (double homeobox 4)
Homo sapiens, ChEA3 tissue library, urinary

Content: genes co-expressed with the factor in samples of this tissue

Co-expressed genes (300):
OR11A1, LECT2, PATE2, SUCLG2P4, FAM169BP, OR7A5, GOLGA6L6, IQCF3, C4orf17, RP11-342M3.2, SPATA31D4, OR10D5P, RP11-574M7.1, OR4H12P, OR4K2, RP11-678L1.1, RP11-1217F2.18, SERTAD4BP, CFAP65, TEX35, NPAP1P6, AC079753.4, RPS4XP5, ASB4, SPATA31D2P,
AC009299.4, PATE4, EPS15P1, RGR, FPGT-TNNI3K, FYB2, MED15P7, REXO1L6P, RP11-407P18.1, DNAH11, FAM135B, ATP5F1AP10, RP11-749H20.3, MTND1P17, OR4K3, MTND5P7, VNN3P, TMCO5A, POTEC, RP11-460E7.8, WFDC11, CAPS2, RP11-64D22.1, ADGRF5P1, MUC17,
AC125634.1, TFAP2D, TBC1D29P, AP002962.1, RP5-905H7.6, MTCO1P1, MTATP6P4, LPAL2, USP17L2, MTND2P6, RP11-402K9.1, ANKRD20A19P, CDKL3, RGSL1, CDC27P3, TPRXL, INSL4, SCD5, TVP23A, CYP46A1, SPATA31D3, RP11-638I8.1, PRDM5, DNAI4, SULT1C5P,
MUC12, ZNF365, TRAPPC3L, ABCC12, MTND3P22, NPB, GYPE, OR5L2, CR769776.3, C8orf74, TMC2, MTND5P18, ZNF965P, OR9G2P, NDP, CTD-2353N24.1, FBXO15, SLFN12L, RTKN2, RP11-738O11.9, C12orf60, OR4K1, ZNF519P2, SLC25A40, RPL3L,
ZAN, RP11-536C10.3, ZNF670-ZNF695, SIRPB1, WDR87, TTC34, RP11-460G11.2, LINC02898, MTND5P3, CCDC169, RP1L1, DYNAP, OR10H4, AC008072.1, SHC4, CNOT4P1, MTND2P33, CHIAP2, PABPC1P6, TPH2, NUDT9, KCNV1, ROCK1P1, DNAH12, DYDC2,
CFAP92, CMSS1, AC009091.1, MTND5P9, TTC7B, RP11-47I22.4, ATXN3, PGBD2, DNAH6, NXPE1, AL023806.1, ADIPOR1P1, DNAH3, CNGB1, GPR137C, USH2A, AC004076.7, GADL1, C4BPB, RP11-9J18.1, COL11A2P1, FOXD4L5, SPATA31A3, USP17L15, REXO1L1P,
POU2AF1, IGFL4, AP000705.8, RP11-368M16.3, TBC1D3P5, RP11-417J1.3, TNR, RP11-1277H1.3, ADGRG4, EPPIN, AC008565.1, NOX5, FAM197Y8, CT476828.20, RP5-1063M23.3, CHMP1B2P, EFCAB6, RP11-432M8.15, CDC27P1, FAM181B, CFAP69, NEGR1, AC026369.1, NEK10, IZUMO3,
FABP2, AC000367.1, OR4K6P, CSTPP1, RNASEL, MTCYBP14, ADH4, TEX9, TRPM8, ERICH6B, FCRL3, RP11-578F21.4, OR5W1P, GRM2, NEFMP1, SPATA31E3P, MYLK3, B3GAT1, GOLGA8F, FGGY, OR51P1P, AKR1B15, PRR21, UTS2B, CTD-2311M21.2,
RP11-989E6.11, SCGB3A2, PRDM7, ITPRID1, TSPY3, HHLA2, GOLGA6L2, ZDHHC15, ZNF200, RP11-822E23.6, ELL2P2, CSMD1, RP11-609L3.2, SRD5A1, FRG2LP, CSMD3, CCDC144NL, CT476828.21, CT476828.5, MTND5P27, ZNF971P, RP11-526A4.1, MTCO3P39, MTATP6P23, TESPA1,
TRPM1, SPTLC3, SLC22A25, AC015922.5, RP11-362I1.2, STK33, CPLX4, AC017081.1, AC017081.3, ALPK1, POFUT3, CES5A, PCSK5, SLC35F4, BEND6, OPRM1, ABCD1P2, MTRFR, CSMD2, MTND6P10, PHACTR3, MTCYBP15, REG1CP, GABRR3, ASTN2,
SDCCAG8, FAM111B, ZNF585A, CUBNP1, COG6, CCDC83, CORIN, CHRM5, GABRA6, FAM90A24, LCN15, TECRL, SPATA31D1, RPL7L1P10, CIBAR2, MROH7, OR2J1, RP11-629F19.1, MTND5P30, OR2AH1P, APLF, AC104304.4, AC073333.1, SLC4A1APP2, USP17L24,
USP17L25, USP17L26, PLCD4, GCSAML, EFCAB12, LSAMP, ABCC11, DLGAP3, ANKRD45, TOPAZ1, CFAP221, SPATA31E2P, GABRA4, CEP70, ZNF480, ZP2, MDH1B, GPLD1, TBC1D21, HTRA4, PABPC1P13, FCRL5, ARHGAP15, CCDC30, KIAA2012
